oculocerebrofacial syndrome, Kaufman type
Homo sapiens, GenCC gene-disease validity submissions

Identifier: MONDO:0009485

Genes (1):
- UBE3B (ubiquitin protein ligase E3B): definitive (autosomal recessive, ClinGen) PMID:23200864 PMID:23687348; definitive (autosomal recessive, Illumina) PMID:23200864 PMID:23687348; strong (autosomal recessive, Labcorp Genetics (formerly Invitae)) PMID:251204 PMID:251340; supportive (autosomal recessive, Orphanet) PMID:23687348; 2 more
